# TARDBP (TAR DNA binding protein) (part 5 of 5)

Organism: Homo sapiens
Source: GTRD 20.06
Method: at least one ChIP-seq meta-cluster of the factor in the promoter, -1000 to +100 bp from the transcription start site

Bound genes, continued:
NCAM1-AS2, ARGLU1, COL6A4P1, RBM38, ENSG00000267396, KCTD18, DCTN5, CYGB, LIN52, ATP6V0A2, SPHK1, ENSG00000266950, ABHD14A, CCT2, MYNN, SF3B4, KDM1B, CCDC148, SLC35A3, SLC25A15, SHOC2, STYX, CCDC177, HEXIM2-AS2, NFS1,
CCDC97, NIPA2, ERMARD, ELFN2, KDM2B, GSTZ1, SLC25A4, MICOS13, SLC35E2B, EXD2, CTPS1, MRPS11, ENSG00000277511, ENSG00000251427, WDHD1, AFF4, ENSG00000256591, SIM1, ENSG00000226419, PROSER2-AS1, LACC1, GAS2, PPP1CA, ALG2, GLYR1,
VPS54, CCDC74BP1, COQ7-DT, NNAT, WSCD1, FBXO38, VPS37B, ENSG00000244153, SUGT1P3, ABHD1, GMDS-DT, MEF2C, HNRNPU, ENSG00000248015, AL512598.1, JOSD2, SLC9B2, YRDC, FOS, AC106795.2, DHDDS, MAB21L4, MOCS1, RPS12, AC100791.3,
ENSG00000227946, MIEF1, CSNK2B, PPP3CB, OSMR, CFAP65, TOMM22, UBASH3A, DNAJC30, AC133919.2, PHACTR4, RAB43, SCIRT, MSL1, ZNF433-AS1, CETN3-AS1, RAI14, HSPD1, CDC14B, SEPTIN7P9, PRSS27, PNRC1, COMMD4, C11orf58, PRKAR2A,
MAPKAPK3, AC026471.1, AC068389.2, VIM-AS1, VPS25, GTF2A1L, EIF4E, RETREG3, CISD2, UAP1L1, AC084018.2, PRKAB2, CLIC1, CRLS1, ITPRIP, LRPPRC, PRKCZ, AC006026.3, ENSG00000253695, CEP120, ENSG00000282836, MTA1, SNORD118, AC005229.4, PTPRG,
LNC-LBCS, FGFR1, TRBV8-1, DZANK1, Z99774.1, POC1B-GALNT4, MATK, RAPGEF2, CEP85, ENSG00000283352, CDC6, FBXW11, GREB1, PDIK1L, BORA, AC016027.1, CSRNP1, LRP4-AS1, COPS6, FKBP10, LDAH, RBM15-AS1, AC006116.9, ZFP36, AC010205.1,
PDXDC2P-NPIPB14P, CAMTA1, AXL, CD59, NDUFS4, RRP15, KRT18P31, ENSG00000279742, RHOU, ENSG00000259738, CEP20, ENSG00000237854, LRIG2, ACOT7, CARS1, ZNF487, LOC101928796, TPI1, GPHRB, STK33, ZNF33B, ENSG00000272822, RMDN1, NUP93, MRPL2,
TNFAIP1, CNPPD1, ZNF771, ENSG00000229407, CCDC112, CCDC77, VTRNA2-1, SEPTIN5, H2BC17, APOL6, MPZ, MIR5696, HDHD5-AS1, ATL1, SLC35B1, SUSD5, AC021016.3, BEND6, SNX17, NFATC3, C8orf58, NUDT13, OXA1L-DT, ENSG00000259346, ING1,
DUS2, UAP1, TAF8, PTP4A1, DENND1B, TP53TG5, CACYBP, UBE2D2, ENSG00000275948, ENSG00000267760, PSRC1, ENSG00000275198, SCRN2, ENSG00000178882, ATP6V0E2, MRPL46, NASP, CCDC12, FAM168A, CKAP2L, BCAT1, CHSY1, IL23R, MYO5B, CLDN7,
LINC01285, ARHGEF39, CAMLG, C3orf70, IGLV1-44, TARS1, LMCD1, LMTK3, MINDY2-DT, STIM1-AS1, MTHFS, ENSG00000181355, BTNL12P, ZNF281, DMAC2L, HAPLN1, INO80B, CCSAP, MRI1, HEXD, IGFALS, DYRK1B, ZNF554, ZBTB21, INO80E,
SPR, DDX49, TMEM97, CCDC136, KLF10, CDKN2AIP, ABR, IMPDH1, TPM3P9, SAFB2, RPSA, MTLN, NUB1, ENSG00000231304, RELB, RPGR, ENSG00000256566, PKP3, TMEM52, ADO, TSNAX-DISC1, DHX37, GAPDH, RAB3D, ALB,
ZNF343, EVI5L, S1PR2, SEL1L, SH2D7, LCMT1, RTBDN, EFHB, WDR1, RNFT2, IGLV11-55, ENSG00000232098, AC114271.1, AMFR, C4orf36, IL12B, SEPTIN8, SLC12A9-AS1, FAM174A, SDHAF1, NOL4L, UBAP2, ENSG00000248925, BOLA3-DT, NANS,
ACD, SUCLA2, VAMP4, F2RL1, SCARNA16, TXN, ZNF84-DT, TRAK2, IQCN, LYAR, SNX29, SIPA1L3, ACLY, AP3S1, XXYLT1, MTREX, JMJD1C-AS1, MAFG, SNRPD1, DCP2, SPC25, SFT2D3, MRPL53, DTX3L, POP4,
TMX2-CTNND1, PRNP, TOR1A, TTC31, TOB1, SIRT1, KIF1A, KEAP1, TMEM120A, LOC124905269, SPAG8, IFTAP, CDC25B, ITSN1, RN7SL181P, DNAJC11, OVOL2, POP5, ADNP-AS1, SOX9, SEC61A2, ENSG00000245910, CHD4, ZNF652, MIR3142HG,
ENSG00000250222, CCDC51, SLC44A2, LSM10, TIGAR, ARCN1, MTMR8, HCP5, GOSR1, AC090844.2, UBXN7, RPL18, TAF2, ENSG00000272081, MIR219A1, PMEL, SPCS1, TAF1C, PRND, ENSG00000259996, GDF15, ENSG00000139323, PPA1, CFAP69, MTND2P28,
MBD3, ERCC3, GALNT10, POMK, EXOSC4, PHAX, FBXL17, MAP4, RPLP1, VAT1, SNRNP40, FAM174A-DT, TRMT10A, ENSG00000197536, GRASLND, ENSG00000267125, USE1, AC135050.3, PRELID2, NMT2, CFAP54, GPR39, TNFRSF19, TFDP1, SDC4,
MARVELD3, CEP250, TIMM13, PIP4P1, ZNF583, LOC124904634, ENSG00000255730, CHST13, ENSG00000281311, BBS2, VAMP2, METTL3, AP001107.3, AC145207.1, CHTOP, AC134349.1, PLBD2, GH1, CRADD, PGAP3, SUDS3, IGLV1-40, ODAD1, FAM161A, NBPF14,
AC008443.4, SKAP2, GPNMB, FLT3, UBXN2B, FABP5P5, STARD9, ACAP2, IRF3, USP5, ENSG00000262583, SSPOP, MOCOS, CMTM6, YBEY, PRPH, ZNF581, APAF1, H2AX, HOMER3, AP001267.1, ENSG00000264187, POLH, H3C12, NKIRAS1,
PAICS, YKT6, CEBPG, ACER1, ZNF529, DPF1, SRP14, LINC03126, GRHL2-DT, CHP2, EEF1A2, RABGAP1L, NANOS3, ENSG00000271443, CHADL, TMCO1, ENSG00000260774, GLUD1P3, AC103719.1, NTHL1, ENSG00000272677, RELA, CCDC40, ARHGAP26, ZBTB22,
TFPT, ENSG00000248587, QRICH1, CIMIP2C, SLC25A19, MIR375, TSKU-AS1, ENSG00000230500, RPIA, RHOC, COL9A2, DEDD, ENSG00000255966, INTS11, SERHL, MXRA8, SERPINI1, AC068898.2, CEP126, SNORD55, DPY19L2P2, TRABD, BMPR2, TRAPPC6A, TFB2M,
ENSG00000249494, AGO1, WNT3, KIAA1191, ZNF540, PSD2-AS1, INTS6L, ZNF654, ZNF614, MIR4477A, RAN, ITGB1, SMG6, GCGR, TRIM50, PPME1, PAX8, TMEM254, SRRD, ABTB2, TPGS1, HMGCR, SIGIRR, AL158151.3, ENSG00000255568,
STIM2, NID1, LOC645967, FAM185A, MCCC2, SLC12A5, ENSG00000235308, RFX2, HSPA5P1, RRP1, LOC101929270, KDM7A-DT, CUL4B, PPIP5K2, MIR339, SLC6A9, CENPS-CORT, DEPTOR, B4GALT4, MYO9B, SCAMP5, ENSG00000234688, MAML2, DLX4, DGKD,
PLEKHM1, AC008735.2, CSNK1G2, A4GALT, SCAF1, AC010913.1, CCDC102A, ETF1, DPY19L4, FBXW5, ENSG00000261647, PIP4K2B, SNHG1, MIR17HG, AURKB, TMEM223, ZMYM2, HSP90AA1, COA6, MRPS25, MIR548Y, ENSG00000229388, LINC02980, ENSG00000257433, SDHAF3,
CPED1, ENSG00000258653, KCNIP2-AS1, ADCK1, RALGAPA1, SLTM, RNF130, VAMP8, ENSG00000272145, ENSG00000253913, CIAPIN1, RNU11, RPS17, DHFR, GTF2H4, GOLM2, AK6, SEC24B, GPN3, ENSG00000260992, LLGL2, NDUFA13, STX18, MRFAP1L1, MIR4453HG,
AC092119.3, AL353658.2, RIPOR1, LRCOL1, CIAO2B, KRCC1, PTPRN2, RFC4, EPIC1, CCDC74A, ST8SIA4, UBR7, ENSG00000260680, SLC25A1, BBS5, GMNN, RC3H1-DT, LEMD2, SLC19A2, ATP13A3, SMIM20, ADCY10, NEMF, SOBP, ENSG00000229921,
AMBP, CHMP2B, TMEM250, RERG, PRDX5, NAF1, UFD1, TRADD, RN7SL3, STPG1, FOXA1, RAB2B, RRM2, PARN, ZBP1, FANCB, ENSG00000215878, RMI1, CHKB, ERMP1, IGHV3-23, ENSG00000233396, PBK, CLBA1, AC002456.1,
HYLS1, AC063976.1, ENSG00000231909, EME1, IFT46, PHLPP1, ENSG00000268107, NFIA, PRKCQ-AS1, VTA1, SLC4A7, NR1H3, SCAF8, GPHRA, LINC02851, BRK1, NKIRAS2, CCDC7, HELLS, CFAP126, ANAPC13, LINC01115, DOCK4, CALB2, TMC7,
SPOCK1, GGA1, LINC00620, KIAA0753, ALDH3A2, MRPL48, FUNDC1, ENSG00000185168, EXTL3, MATN2, ORMDL3, MEOX2, CASP3, BRD10, INPP5E, ATF7-NPFF, ZMIZ1, SAE1, IGLV4-60, TESC, USP25, LINC02202, ENSG00000272752, MRPL22, VASN,
PDSS1, SLC26A6, CFAP410, HPRT1, ZNF713, PI4KB, KLK2, SVOP, KIF17, RBM20, BMP6, AP000350.5, ENSG00000248334, TNFRSF10C, COL13A1, ZNF567, CPD, KDM8, SUPT7L, ZFR, E2F1, PDSS2, ENSG00000227543, AC112219.2, GSTO1,
AC108488.1, MAPK8IP2, SEMA3D, ZNF292, GAL3ST1, EXD1, ARPC4-TTLL3, BBX, PROC, CFLAR, TRAM2-AS1, TUBB2B, SVOPL, ENSG00000269032, PPT2-EGFL8, IER3IP1, RAB4A-AS1, PRORSD1P, USB1, TCHP, NR4A1, CHST3, FSCN2, RPS5, PAAF1,
SLC8A2, OGDHL, ATP6V1G2, MTO1, MAIP1, ZNF561, PRKD2, GDPGP1, TSLIG3B, MBD4, ENSG00000215067, ZNF12, POGK, NDUFC1, FTCDNL1, LOC391092, CERT1, ZNF529-AS1, TMEM123-DT, RNF157-AS1, MYO15B, CAMTA2, PPAT, PLEKHG6, PNRC1-DT,
TTC17, SLC6A8, HUS1, MARCHF10, ZNF892, MIXL1, RPL26L1, TMEM263-DT, C1QTNF12, CBX2, MARK1, MAP3K4, RASAL2-AS1, NIPSNAP2, KDM3B, NDEL1, TSEN34, FAR1, CYB561D2, PGAP1, FOXS1, AHR, LMX1A, STOML2, ZBTB34,
SMARCD1, ZNF141, NDUFA9, AC145207.7, RBM25, RASSF10, ENSG00000236519, MCF2L, MCFD2, PPP1R12B, ENSG00000237938, ENSG00000269242, SLC9D1, FRMD8, PCOLCE, KIF1C, RABEPK, MTND5P11, SYNRG, ATF3, ENSG00000282840, ENSG00000269590, DNAJC27-AS1, ZNF891, NDUFB2,
LOC105371789, ENSG00000250496, ZDHHC3, CILP2, PCED1A, ILF2, SAP30L-AS1, DUT, VAT1L, CDK5R1, ZNF283, WDR46, PLS1, USP27X-DT, C6orf89, IGLV2-33, PNN, NKAIN4, SLCO4A1, RHOF, ERLIN1, GCA, LINC01003, C11orf91, TBC1D4,
ENSG00000203546, CAMKK1, CEP192, AC114956.1, ATOSB, RASSF4, ST3GAL1, ZNF235, GRK1, CROCC, TMEM237, PIGO, PITHD1, BECN1, AC084125.1, XAB2, ENSG00000279229, FAM174C, ZNF696, RAD51AP2, ENSG00000261761, HIGD2A, MPHOSPH10, DNAAF11, AEN,
AC073389.1, ENSG00000267751, CDKL2, CHUK, TESMIN, ENSG00000258691, ENSG00000227803, POLG2, RN7SKP192, NEK8, ENSG00000182621, AL109811.4, EIF4G2, RELN, SCN9A, DHX33, C1RL, MRPS18C, RCC2-AS1, TTC16, PELI3, SNRPE, ARHGEF12, AKIRIN1, CCDC124,
MED14, DAND5, R3HCC1, UICLM, ENSG00000232022, CHD6, FXR1, ENSG00000251535, DTL, ECI1, SNAPC2, DCLRE1C, ZNF248, EFCAB13, IGHMBP2, VAPB, LOC124900284, ENO3, INTS9, Z94721.1, SCARB2, JAKMIP1, TWF2-DT, MAFG-AS1, ENSG00000246263,
SPG21, ENSG00000255508, POLQ, AGPAT3, ENSG00000275645, NCKAP1, SIRT7, FSCN1, ADGRG7, PELP1, CLSTN1, MAGI3, SECTM1, CHMP2A, CENPS, PIGX, E2F4, GTF2A2, ZC3HC1, HSPA2-AS1, RIBC1, UNKL, NACC2, IPO9-AS1, MAPK7,
NDUFA7, ENSG00000148362, CEND1, SPATA24, POLR2L, PPP1R35-AS1, LHX1, ENSG00000276958, LCLAT1, IGLV2-23, ARSK, TMEM214, B3GNT7, ELP6, ACAP1, MACF1, INSR, SEPTIN9-DT, CAAP1, CASZ1, KDM5C, CD164, TNFRSF8, METTL2A, DNAJC21,
TMEM106C, GMPPB, ACYP2, FRMD4B, ZNF839, RBM28, DMTF1-AS1, RHD, ENSG00000226659, PTK2B, ZNF212, USP14, PPP1R35, KATNB1, IMPACT, ZNF669, FBXL9P, ATP1A1, MT1F, PEX26, FBXO46, MFSD2A, UBXN4, DENND5B, SIAE,
BRAP, PAX2, LKAAEAR1, NECAB2, TAP2, LINC02028, ZCWPW2, NUFIP2, RCC1, RFNG, PXT1, PIEZO2, RAB6D, TM6SF2, PTAFR, RUNDC3B, MYO1B-AS1, RGCC, TFAP4, CREB3L1, PSMD9, EMP2, ENSG00000249141, MFAP3, IK,
CYRIB, ENSG00000233313, USPL1, NRIP2, COMMD3-BMI1, CHD1L, ENSG00000236153, DISP3, UBE2Q2, HRAS, ENG, RBM6, B4GALT1-AS1, AL355803.1, ENSG00000246250, ABCA15P, KCNC1, ENSG00000249085, DHX35, PPP6R3, ABCB10, RBM18, LOC100652758, ENSG00000273270, LIN37,
CLPX, EPHX2, RNF32, KLHL32, RBBP9, LIAS, GSTO2, MNS1, LYRM4, AVPR2, CCDC42, ARHGAP15, ENSG00000260735, OBSCN-AS1, COPS3, TTI1, PLA2G4E-AS1, AHI1-DT, SOWAHCP5, ADSS2, TRMT5, AC087521.3, KIF3C, USP31, SNORD95,
ENSG00000247199, ENOSF1, LOC105372710, TMCO6, EHBP1L1, LOC124904642, FBXO22, SPTBN1, SELENOM, DOC2A, ZBTB40, ANKZF1, CFAP36, DRC9, RNF141, CBFB, LINC01956, CDK5, SBNO2, DNAJB5-DT, EML1, GLCE, ITGA7, AC005779.2, MAST4,
AATF, DTWD2, SLC26A10P, PTOV1, PLEKHG5, FANCA, AL356652.1, SNAPIN, ENSG00000226944, HCFC2, AC010973.2, GADD45A, SLC12A9, TSLIG1, MIR3180-4, ZNF426, TM4SF19-AS1, STAU1, HIF1A, FBRSL1, ENSG00000272657, TMC8, MLXIPL, AC144450.1, BORCS7,
TLE6, MKRN2, CLIC4, IKZF2, HECA, PRC1, ENSG00000262587, CRLF3, CFAP95-DT, ENSG00000272162, ISCU, ZNF177, ZNF385A, CFAP161, TRIM59, SERPINH1, THTPA, SAMMSON, CAMK1D, RPS24, UBXN1, ZNF319, BCL9L, SEPTIN2, ENSG00000226314,
SLC9A5, AL137078.1, TIGD5, PGM2L1, TBK1, SYT8, NDUFS3, CLTA, RDM1P5, TMA7, ZDHHC8BP, MEGF8, NDUFAF8, CARF, NACA, CTBP2, IGBP1, SSU72, PAK2, RBBP6, CSF3R, ITGA2, SNAI1, SCARB1, MILIP,
ESCO1, AL118558.3, CYP51A1-AS1, EDC3, ENSG00000256500, AP2S1, TAFA2, ACVR2A, ST6GALNAC2, PPIB, SRFBP1, BLCAP, DYNC1LI1, MARCHF8, LAMTOR3, CDAN1, CASP7, C16orf95-DT, RRS1-DT, MIA2-AS1, EZR, ATRN, SART1, MTBP, POLD3,
ENSG00000260927, AUH, ASF1A, ROPN1L, BIVM, SV2C, IAH1, CDK3, STUB1, AK4, RN7SL32P, SLX9, BLOC1S2, ZNF146, GAMT, IST1, MAP3K2, SEC24B-AS1, AC009097.4, LOC124903629, ENSG00000244036, NKX3-2, ARSA, WDR48, ZBED3-AS1,
DUSP6, RUNX2, ACADSB, ENSG00000273106, EPS15-AS1, MYO1B, LINC00106, ENSG00000253549, KAT2A, MIR3176, KANSL3, NAA38, SHLD1, NR1D2, ARX, APLP2, NDUFA3, PPP3CC, PARD3, ENSG00000260249, CBX3, SHKBP1, AP3B1, PSMC3IP, ENSG00000225046,
HELZ, TCTN2, RNF103-CHMP3, ENSG00000237753, H2AC11, ZNF329, NRBP1, LINC00574, ENSG00000249673, ENSG00000283143, DYRK1A, STX10, TMEM230, QTRT1, C1orf122, NIF3L1, ZNF430, FSTL3, SIL1, STAT4-AS1, PLEKHA6, FOXO1, FAM120C, GSAP, CDC37L1,
ENSG00000227713, AGBL2, HSPB7, AP3S2, LINC00881, ENSG00000255835, ATG9A, NUDT3, ENSG00000261691, KIAA1549, PCSK4, PLPP3, ENSG00000204003, ZNF747-DT, ENOX2, PAH, ENSG00000249898, ENSG00000141979, SOCS3, HSPA2, SPATC1L, THAP7, OSGIN2, ZNF792, KCND3,
ENSG00000235945, ENSG00000231240, EDF1, MIR567, ZNF525, ACSS3, ARHGEF17, ARID2, DNAJA2, ZFAND2A-DT, SLC38A3, PIGQ, CCDC18, PPAN, FH, ZSCAN25, B4GALT2, PLEKHH2, CBR1, TMEM14C, ENSG00000264443, NKAPD1, NCK1, ENSG00000249741, ATP5MC2,
ARHGAP1, HSPBP1, ZNF780A, CCDC69, ENSG00000223935, ENSG00000255513, TACC3, RPS27, VLDLR-AS1, ENSG00000249773, SRP54, FGD5-AS1, ENSG00000167774, ENSG00000228589, CDK17, VAV3, SPTBN5, SMG5, AL645941.3, E4F1, CERS4, VPS26C, POLR2E, SUCLG2-DT, LOC101927018,
RANBP3, FKBP8, DMTF1, SLC4A1AP, ACCS, SRPRB, C6orf120, RPS6, LTBP4, ZNF276, RNU6-1055P, RALGPS2, RNU6-1, ENSG00000274259, PNPT1, SERINC5, ZNF225-AS1, PABPC1L, TMEM179B, SEPTIN6, KCNK5, HILPDA, ISOC1, ARHGAP40, ZNF695,
ZNF396, HEATR5A-DT, PRDM4, TOMM6, ENSG00000248503, EEIG1, SH3RF1, USP27X, B3GNT5, ZBED3, SNHG15, PIKFYVE, XXYLT1-AS1, PELI1, FOXJ2, CCDC33, NAMPT-AS1, EIF3A, ZNHIT2, NLE1, MIR1302-3, H2AZ2-DT, AC011815.1, RABEP1, MICAL2,
KMT2C, ENSG00000282827, FRG1JP, GRN, NPFFR1, CAPN14, APOLTP, TMED3, AKR1D1, MAOB, SLC5A6, TMEM39B, LY9, FERMT2, FAM168B, CHMP3, MZT2A, ZNF767P, ZC2HC1A, AL109945.1, ENSG00000225511, GNPNAT1, ZNF250, KCNH2, AC017100.1,
SENP8, NOL10, AP2A2, ENSG00000272562, DGLUCY, ENSG00000236200, ENSG00000280717, GET1, ENSG00000225975, ECI2-DT, SUGT1P4-STRA6LP-CCDC180, ENSG00000262879, NFE2L1-DT, ANTXR1, DPCD, ZKSCAN7, AL353708.3, AC022098.2, RNF220, ANXA11, MRPL1, TATDN3, KIAA1958, BOLL, KIF26A,
AC243571.2, FEM1A, RABAC1, CSTF3-DT, IBA57, AP000911.1, SRGAP2C, SPATA2, ZNF226, VAC14, ABRAXAS1, TRIM56, CCNT1, ELK4, SCOC, PIK3R3, DDHD2, COLCA1, RBM27, ELF1, THOC7, TAF6L, ENSG00000251445, DPY19L1, DNAJC18,
AC027682.6, AP4M1, ENSG00000258531, PTPN1, AC103591.3, VILL, MIR5695, KCMF1, ENSG00000249307, ENSG00000264714, AC064807.3, MTERF4, RPL13, SNX16, HOXB9, AC034102.6, ARL3, ENSG00000270394, NPW, ACAA1, NUDT16-DT, TULP4, ENSG00000255992, PIP5K1B, SPACA9,
TNPO2, HSDL1, IQGAP3, RPS3A, TFEB, ZNF674, CDK19, BAG5, IDH3A, ENSG00000216621, KRR1, FASTKD3, YOD1, ZMYM3, GMCL1, AC073046.1, DNAJC16, AOX1, CDC42SE1, ADAMTS19, AXIN2, HNRNPF, IRAK2, SHPRH, ANKMY1,
SPIRE1, HIBADH, NUP188, MDGA1, NOTCH1, MDH2, AL049780.2, RBMS2, TCF19, AGTR1, PAK4, LOC101926964, RAD52, EPB41L4B, NDUFV2-AS1, CEP55, ASF1B, ERH, EMX1, ARL6IP6, NEU4, ENSG00000225173, AC022784.6, TAF10, SQLE,
PIK3CA-DT, C3orf18, SNIP1, DIAPH2, OPRL1, LRSAM1, RSPH14, DCPH1, PRMT2, RNF168, TMUB1, VMA22, TNFRSF4, HNRNPA1P49, LMBR1, ADRA2B, ZBED6, SPTLC1, FBXO31, AL138831.2, PRXL2A, LINC02914, SPECC1, ENSG00000254483, NCOA1,
NOL12, SKIDA1, PLSCR4, AP005329.3, MIR4525, WT1-AS, PTMA, MTND4P24, CAMK4, MTMR4, ZNF559, TBP, AP1AR, TRPT1, AC026458.2, CMTM3, SRMS, H1-10, AC006483.2, LRRC8C, RALA, H1-4, CYP27A1, HSPA1A, LRRFIP1,
CUL5, BRD3, RAD54B, ENSG00000186448, HOXA6, MRPL47, MAP3K5, ENSG00000256379, RABGAP1L-DT, ETV2, ZFPM1, GEMIN4, CACNA1D, SFT2D2, LOC284798, SLC45A4, CHAC1, DDX11, CFAP68, HJV, STX5-DT, MRPL43, SLC35F5, EMSY, ENSG00000226942,
ACSS1, EIF4ENIF1, LRP8, RFWD3, IL17REL, TBC1D24, TMEM263, SLC35E1, TIPARP, TMEM203, CBL, CYP1A1, ZSWIM8, PDE2A-AS1, ZFYVE28, PTPRF, DRC8, DGAT2, ENSG00000226747, ATPAF1, ENSG00000271855, SLC15A4, ENSG00000254979, PTGES3L-AARSD1, RFX1,
TRIM14, ENSG00000255354, H2BC5, TNRC6B, VKORC1, LSM14B, AL160006.1, ADPRS, MIF4GD-DT, LINC02366, SETD6, EIF3G, IFI27L1, PSMD7, ENSG00000225813, TRIM32, EPHB6, ENSG00000270330, SAXO5, ENSG00000273217, PLCXD2, MRPL19, LOC124900375, A1CF, UQCR10,
CKS2, C11orf21, IGSF3, GSK3B-DT, LINC02590, CARHSP1-DT, RIF1, BCL11A, PPP1R15A, RAD51D, AL008635.1, NPAS1, CD320, STOM, KIFC3, RBM5, SELENOV, ENSG00000278791, TP53BP1, PREPL, SORBS1, LINC01145, RFX3, FLOT1, SYCE2,
SMOX, MAP3K14, VPS11, NECTIN2, TOP1, RNA5S12, CTDSPL, THAP9-AS1, BTK, INTU, SPINT2, LOC400622, TRIP4, MEF2D, ANKRD54, EWSR1, GNAT2, GPC1, GALNTL5, ABCA2, MUC12-AS1, ENSG00000267519, LTO1, PPP1R37, ATP13A1,
COLEC11, CYB5R4, RNA5SP530, MSH2, S100A2, ENSG00000272617, AC010198.1, EXD3, HAUS5-DT, ENSG00000258816, MIR1-1HG, PARP2, WRAP73, C1GALT1, UBE2F, ENSG00000226987, H3-3A, PGBD4, ENSG00000227910, RAB1B, GTF2A1, LAMC3, MIR3613, SIAH1, KDM4D,
SLC2A13, C1orf53, MAML1, ATP5MF, KDM6B, RELT, CTSA, AC009163.7, GTPBP2, ENSG00000233073, RASSF6, GPS2, DNAJC19, PITX1, PDK4, DGKQ, ACTN3, RNVU1-6, SYNGR2, KTN1-AS1, STIM1, SLMAP, SPC24, AIDA, DEK,
BMERB1, ADORA2A, ENSG00000272969, ZNF341, PLAA, VPS26B, DSE, AL354811.1, AFDN, PPP4R2, HSPA14, PANX1, DSCC1, LRRC14, SCML1, AL161669.1, AL365436.2, NUP37, SDCBP2-AS1, ENAH, PPM1L, ADAM9, HMMR, RBM17, ZNF408,
KIF2A, ANP32A, TMSB10, ZNF382, AC004597.1, SEMA4D, ZNF205, AKAP13, COX14, PLCB4, MTMR14, MON2, DPH5, VPS16, SLCO4A1-AS1, DPP3, NUTM2A-AS1, ARHGEF5, CTDP1-DT, ENSG00000259441, PRR14L, GUK1, MLPH, AC092117.1, MT-TA,
FAM162B, LSP1, ATP6V0E2-AS1, MXD4, TLK2, AKAP10, TBC1D2B, SFMBT2, WEE1, DBN1, LINC01280, HSDL2, KCTD1, ENSG00000268784, TSEN2, KATNA1, TENT2, TRIM26, AC126175.2, ANXA2, RDH10, NRG1, AC137590.2, LINC02280, SNHG12,
ENSG00000188002, SAMD10, TSFM, PATL1, CDK2, ZNF594-DT, TAF12, FAM171B, PTPN23-DT, COX19, HSPA6, RBM23, NFIB, NPC1L1, ENSG00000282508, FBXO24, MICAL3, PTPN9, PCGF3-AS2, ENSG00000120709, NOC4L, OR7E14P, IGLL5, RAB39B, ALG1,
KIF18A, MTPN, MIR153-1, ENSG00000279212, LINC01778, FGFRL1, TLCD3A, AL391863.2, LINC02356, AP2M1, PRPF38A, NIN, MACROD1, MLF2, WNK1, STAG1, SNHG31, ITM2C, AC018761.2, ACP2, AC093424.1, UBE2G2, LINC00471, MAP4K4, AANAT,
TM9SF4, AC093620.1, FOXD1, TNRC6C, ENSG00000256861, MELK, PRRG2, RPL7A, LSM14A, DSG2, TMEM161B, LINC02898, CHCHD2, ENSG00000241146, PDCD2L, ENSG00000261147, ZKSCAN8, FSD1L, AC108134.2, NHERF2, AC097532.2, FOXC1, ENTPD1-AS1, SYCP2, CHST10,
ENSG00000280331, TSPAN31, UBE3B, ZNF304, JMJD7, IL17D, CIAO2A, MTCO3P22, TRIM33, TASOR2, ENSG00000273154, AC015674.1, ACSL4, SPOUT1, SEPTIN7, ABHD14A-ACY1, CSGALNACT1-AS1, HEMK2, ENSG00000213999, PPP1R16A, G3BP2, SLC25A6, C19orf12, LRGUK, PRDM10-DT,
TBC1D9B, ENSG00000203804, SPEF1, LINC01293, TMEM50B, ENSG00000279161, SLC26A2, ENSG00000177418, ENSG00000228323, XPO1, ATP1B3, POU2AF1, SYS1-DBNDD2, EDEM1, MRPL20-AS1, AL139288.1, BIN1, B2M, NICN1, POLR1G, WNT2B, ENSG00000276100, SUGCT, MINDY2, AL160291.1,
ENSG00000233509, LETMD1, NMT1, GMPS, FRAS1, ENSG00000149557, POLR3C, ACAP3, L3HYPDH, ENSG00000279965, MMS19, MEX3A, GNAI1, USP12, GAS7, ABL2, LDB1, TMEM63B, FAM217B, PAQR8, MTCH1, ENSG00000197943, ENSG00000228274, AL592166.1, PSMG4,
FGF7, AHCTF1, DNAJB2, LIMK2, ZNF346, GPRC5B, LINC02593, CIRBP, RNA5S17, CDCA5, MYH14, VPS37C, AGAP1, KIF22, PPP1R11, SLC37A4, ITGAE, EHD1, PIGG, NUP155, MFF-DT, AC114956.3, AC007637.1, CKLF, SGTB,
RBIS, DNAJB1, CRIPTO, GDA, RRN3, SLC22A23, AC008686.1, COPS2, HSD3B7, DNAJC3, MT-CO2, NAA15, ENSG00000280916, DRC5, NOP2, ENSG00000279539, NDUFA5, AP004609.1, ENSG00000269388, SHC4, LINC02372, PMS2P3, MAGOH, ZDHHC21, LINC01353,
SURF4, FSTL4, RASGRP1, DUX4L34, ATP6AP1, ZBTB45, ETNPPL, KTN1, SMU1, ARHGEF7, KLHDC4, SDHA, MEA1, JADE1, ENSG00000235151, NUCB1-AS1, PCYT2, GPC3, ENSG00000253701, STK32C, AL163953.1, PSMD11, AGBL5-AS1, AC105343.1, ANAPC16,
ENSG00000283430, EXOSC8, ZBTB33, POC1A, AC009102.2, PLEKHH3, NARS1, PPP3CB-AS1, FN3K, POU5F1, TBL1XR1, SAMM50, TMEM200B, HMGXB4, TBL2, ENSG00000198211, COX6C, FCHO2, P2RX4, FBXO41, STX11, PTK2, ENSG00000223745, MIR3131, RAB2A,
MTCO2P12, DBNDD2, ENSG00000281010, ENSG00000231770, BCS1L, TOLLIP, MRPS10, PRPF3, THNSL1, CLINT1, TBCC, RIMBP3, WRNIP1, DCAF17, MYL12B, DDX39B-AS1, PELP1-DT, JAK3, CALHM1, TARBP2, PPP5D1P, SMYD3, PRKX, EME2, CNPY2,
MIR5587, SPCS2, IGLV3-10, PKP4, FRAT2, ENSG00000250622, TLCD3B, ENSG00000201428, AMBRA1, DUX4L17, SRD5A3-AS1, AL049840.4, GLIPR1L2, AC079790.1, LRRC71, RMRP, RDX, BACE1, BCDIN3D, CCDC39-AS1, CENPL, MYORG, MIR188, DLG4, SLC43A3,
SLC5A3, TMEM198B, ENSG00000111671, H2AC15, LOC105379327, WDR77, APH1A, H2AC6, PXN-AS1, H4C16, FER, AC106791.2, ARFGAP1, AC004771.4, MRPL41, CHD2, BAG2, RNA5SP493, ENSG00000263917, XAGE5, EVA1B, ENSG00000269026, AC004908.2, MBD5, ERN2,
MYO18B, ATP6V1H, RGL1, LIME1, YWHAQ, AL133343.1, TMEM185A, ENSG00000280530, B4GALT7, FBXL13, C8orf76, IL23A, PEX14, DTYMK, TBC1D23, AC100778.2, PLD1, ETNK1, ENSG00000105889, KPNB1, PNO1, SLC41A3-AS1, CD4, LINC01703, CENPBD1P,
ENSG00000261471, PIGL, TMEM126A, RNU6-563P, IRF2, FAM234B, HAS2-AS1, AP3D1, DNAJB4, MTSS2, ENSG00000166272, GCH1, DRAXIN, SFPQ, ASB1, FREM2, STK38L, SNX1, VGLL4, TBKBP1, TMEM67, NAPSB, RALGPS1, E2F3, RNF44,
RAB11A, TOPBP1, NCOA4, SCTR, EMSY-DT, NR5A1, ENSG00000230337, H4C11, NBEAL2, FAM219B, ENSG00000224361, MIR5093, LOC101927993, ATP6V1E2, RPUSD4, ENSG00000144785, ADGRA2, EPG5, CIZ1, STIMATE, PROX1, PLEKHM3, SRCIN1, VPS13D, TBC1D13,
TRUB2, LTB4R, CCNG2, AL589739.1, AC103952.1, ASAH1, SMCO4, TSNAX-DT, TRPM7, RNU6-197P, EPOR, LINC02583, SOCS6, PPOX, NEMP2-DT, ZNF444, INTS8, AVL9, TOPAZ1, ANKRD24, SNAP25-AS1, RPL36AP14, NARF-AS2, DYNC2I2, USP2,
OVCA2, PEX19, ENSG00000227508, CHCHD1, SDHAF2, KLHDC8B, SLC17A7, DUSP7, RNASEH1-DT, ADAM15, SCN4B, STAU2, CCDC92, RASGRP2, SGO1, PYGB, LAMA2, BUD13-DT, ENSG00000258658, BBS9, KAT6A, SERINC3, ENSG00000270761, LOC124902769, ENSG00000269028,
MIR22HG, ENSG00000279114, ERP29, C17orf100, TSC22D4, SELENOI, ENSG00000265257, EPM2A, ATN1, HSCB, BRI3, PRR5, ENSG00000158747, CRY2, HIPK2, COQ5, DOP1A, FNTB, GIPC1, EXOC8, PI4K2A, ATF7IP, FBXL19-AS1, ENSG00000279908, PCCB,
EFCAB7, ENSG00000259580, GIPC2, SGCB, CCM2L, NEK2, ENSG00000279879, PNMA8A, NPIPB2, GMFB, SLC49A4, XPA, IKBIP, C5, SPINK4, YAE1, TIGD4, SPECC1L-ADORA2A, ATG16L2, ZNF470-DT, CACUL1, ENSG00000261431, UQCC5, CCNB1, SEC23B,
SNRPB, JPT1, HMGN1P32, GDF2, PLEC, TMEM138, AL442128.2, PRMT6, MYO10, HAP1, SFTA3, TRIM37, TRPA1, CEP350, SMPDL3A, BLVRA, ZGPAT, ENSG00000205534, ENSG00000225938, IPO8, ENSG00000266933, ENSG00000223475, UBE2F-SCLY, FASTKD2, RPLP0,
ZNF280A, TMEM182, PHF19, LINC01628, PSMA3-AS1, CBX3P2, AL139246.5, ATAD5, SCN5A, ZNF536, SFR1, VPS4A, MAST1, RIMKLB, ZNF672, MANBA, RAD17, ICAM4, LINC02642, RNU6-2, TSLIG3C, EMC9, RAB18, CENPE, NFKB1,
RNA5SP19, P3H3, DHODH, ARHGAP33, CDK6-AS1, FKBP6, MRPS14, ENSG00000250654, EMC4, IGLV3-17, PCDH9, AKAP1, ENSG00000264070, ENSG00000259826, PRR4, PDGFC, AP001269.4, SGMS1, PEX12, ENTPD8, MAPK12, AL645608.8, TIMM10B, GPR156, C10orf95-AS1,
ATL3, ENSG00000259353, ENSG00000259424, FLAD1, ENSG00000229947, SLC30A3, PDZD7, PPP1R14B-AS1, MOGAT1, AMMECR1, TSHZ2, GNL3, SPATA18, KDM3A, RITA1, DCAF8, SMYD5, RAF1, AC021549.1, CABIN1, OSCP1, POLR2F, ACBD3, RANBP9, DDX17,
SIX3-AS1, NEK10, IGLV3-22, TNFRSF17, GALNS, EIF2S2, FNBP1L, ZBTB37, NDUFB8, SNORA70J, NAPB, ENSG00000225760, OSTN, L3MBTL1, SLC25A26, PLK4, TRAPPC8, STOML1, SCO1, DARS2, GINS3, ALMS1, CRNKL1, CFAP276, LOC110467523,
TENM4, ITPR1-DT, ELOVL5, SLC38A7, RHBDF1, DUOXA1, STMN3, ERF, VSIG10, TSLIG2, FECH, AGFG2, CLDND1, ESPNL, ENSG00000253920, ATP13A4, DNAJB5, TMEM9, RGS22, NUDT4, TMEM102, ANAPC5, KIF5A, LINC02610, ENSG00000276784,
ITGB2-AS1, GNG3, ENSG00000203761, ENSG00000235237, HAL, TRIM6, ACTG1P25, TLN1, CCDC88A, MICU3, FGFR4, STARD13, SEMA6B, HAGHL, DCAF1, MRPS7, SCNN1D, C6orf62, MIR1237, ZNF526, ACAD10, AF129408.1, TMEM120B, ZNF26, NDUFB3,
ENSG00000267191, AC007849.1, CAPN10-DT, STUB1-DT, SLC3A2, LMNB2, B4GALT6, MRPL17, ENSG00000250666, KLK15, ENSG00000238279, CARD10, TTC38, ENSG00000259064, ENPP3, ARL6IP4, RAP2B, SPAG4, ZNF449, TRIM8, SLC38A6, PREP, ENSG00000232298, HTRA2, NOL4,
SDAD1P1, AC091271.1, VPS28, ENSG00000239985, NSMCE4A, GSTM4, CCDC78, AC139149.1, LARP1, DDX25, NHLRC3, B3GAT3, ZNF582, CTNNBL1, SMG1P1, ZNF512B, ENSG00000230695, RPL14, IQCH-AS1, TSNAX, C20orf204, FOXD3-AS1, CHMP6, TMED7, HOXC5,
PARG, ESPL1, KANK2, SNHG3, NUP88, MMP2, CDK1, ST8SIA1, PARPBP, UCK1, PPP1R15B, CFAP97, MZF1, MRPS31P5, CDC42, HSP90AB1, CTU2, FLJ38576, UBE2J1, CD99P1, RPL30P12, FBXO8, BROX, ZNF232-AS1, LOC105372969,
GSTCD, MIR3153, TNKS, LOC100287243, MACC1, STRADB, DBP, G0S2, MIOS, BOD1, ENSG00000272195, TAMALIN, PIP5K1A, GFOD3P, BHLHE41, SCN4A, AMZ2, C5orf34, DNAJC9-AS1, AC091588.1, ST3GAL2, PITX3, CCDC59, LCN8, ZNF787,
MTFR1, BAG6, IARS1, UTP4, ZNF530, MLH1, TMEM150A, EIF5A2, HSF2BP, LOC100128770, MPG, HOXB1, UNC50, LRP6, PPP1R3C, CREB1, RPL27A, PDXDC2P, NBPF15, SUMO3, RHOBTB2, KCNB1, MCTP1, UBQLN1-AS1, ENSG00000269019,
MEPCE, LOC100505942, C17orf58, CMPK2, LINC01929, ENSG00000283138, ENSG00000264589, MLF1-DT, ZSWIM7, SETD5, TOGARAM1, DPH3, AMD1, ELP3, PCOLCE-AS1, ZBTB1, MIR130AHG, CADPS2, ID2-AS1, MMP24OS, TALDO1, ATP6V0C, ENSG00000224321, STX6, LOC105376060,
CORO1C, ENSG00000261485, PEG10, CYP21A2, LINC01011, RAB3IL1, C19orf53, ITGB4, STAG3L3, SNHG19, AC064836.3, ARPC3, RIC8B, PIBF1, GOLGA3, NDUFV1, PIGH, PRMT9, INHA, NPLOC4, ZBED5-AS1, GYPA, FBL, PRR18, BMAL1,
MSL2, HRH2, ADGRG5, ENSG00000270316, PATJ, TTC32, CCSER1, DHRS3, ETNK2, NCBP3, GYG1, EIF4EBP1, PPP4R3B, ZNF354C, TK2, RNF25, TOR1B, PRSS23, SACK1A, RNH1, LOC124902280, POU2F2, NDUFA10, KBTBD6-DT, IMP4,
AP000894.4, GKAP1, LINC00467, ZNF75D, DEF8, POMGNT1, ENSG00000255121, SETBP1-DT, NDUFA6, VPS53, PRLR, MPDU1, CCS, BRAF, KDM5A, DENND2D, CDH13-AS2, PSMD3, CACNA1H, TBC1D16, NPTN, MIR27A, CHPF, AC027644.3, ZNF875,
RNF215, CLDN16, AL731577.2, AP001437.1, LMLN, PKNOX2, RTRAF, AL392086.1, AC211476.2, ZNF766, ENSG00000223653, ALKBH1, ENTREP3, NIM1K, SRI, IGLV1-47, ENSG00000260411, CLPSL2, CLPP, ENSG00000273155, STAG1-DT, KHDRBS1, GLS, TMEM128, SLC8B1,
VAMP7, SGSM3, TMEM216, TOX, ANKRD63, CSRP1, SPDYC, ENSG00000258754
